Organism: Homo sapiens
Source: Enrichr library COMPARTMENTS Curated 2025
Set type: proteins located in a subcellular compartment
Resource: https://compartments.jensenlab.org/Search

Genes (43):
- ATP6V1E1 (ATPase H+ transporting V1 subunit E1)
- ATP6V1A (ATPase H+ transporting V1 subunit A)
- ATP6AP1 (ATPase H+ transporting accessory protein 1)
- ATP6V0C (ATPase H+ transporting V0 subunit c)
- ATP5PD (ATP synthase peripheral stalk subunit d)
- ATP6V1B2 (ATPase H+ transporting V1 subunit B2)
- VMA22 (vacuolar ATPase assembly factor VMA22)
- ATP5MC1 (ATP synthase membrane subunit c locus 1)
- RNASEK (ribonuclease K)
- ATP5F1A (ATP synthase F1 subunit alpha)
- ATP5F1D (ATP synthase F1 subunit delta)
- ATP5MK (ATP synthase membrane subunit k)
- ATP6V1G3 (ATPase H+ transporting V1 subunit G3)
- ATP6V1F (ATPase H+ transporting V1 subunit F)
- VMA12 (vacuolar ATPase assembly factor VMA12)
- TCIRG1 (T cell immune regulator 1, ATPase H+ transporting V0 subunit a3)
- ATP6V0B (ATPase H+ transporting V0 subunit b)
- ATP5F1B (ATP synthase F1 subunit beta)
- ATP6V0A1 (ATPase H+ transporting V0 subunit a1)
- ATP5MJ (ATP synthase membrane subunit j)
- ATP5PF (ATP synthase peripheral stalk subunit F6)
- ATP5PO (ATP synthase peripheral stalk subunit OSCP)
- ATP6AP2 (ATPase H+ transporting accessory protein 2)
- ATP6V1G1 (ATPase H+ transporting V1 subunit G1)
- ATP6V0D2 (ATPase H+ transporting V0 subunit d2)
- ATP6V1H (ATPase H+ transporting V1 subunit H)
- ATP5F1C (ATP synthase F1 subunit gamma)
- ATP6V1B1 (ATPase H+ transporting V1 subunit B1)
- ATP6V0E2 (ATPase H+ transporting V0 subunit e2)
- ATP6V0A2 (ATPase H+ transporting V0 subunit a2)
- ATP6V0A4 (ATPase H+ transporting V0 subunit a4)
- ATP5MC3 (ATP synthase membrane subunit c locus 3)
- ATP5F1E (ATP synthase F1 subunit epsilon)
- ATP5ME (ATP synthase membrane subunit e)
- ATP5PB (ATP synthase peripheral stalk-membrane subunit b)
- ATP6V1C2 (ATPase H+ transporting V1 subunit C2)
- ATP5MG (ATP synthase membrane subunit g)
- ATP6V0D1 (ATPase H+ transporting V0 subunit d1)
- ATP5MF (ATP synthase membrane subunit f)
- ATP6V1C1 (ATPase H+ transporting V1 subunit C1)
- ATP5MC2 (ATP synthase membrane subunit c locus 2)
- ATP6V1G2 (ATPase H+ transporting V1 subunit G2)
- ATP6V1D (ATPase H+ transporting V1 subunit D)

Set: PROTON-TRANSPORTING TWO-SECTOR ATPASE COMPLEX
